GO term: GTP diphosphatase activity
Species: Rattus norvegicus
Database: Gene Ontology annotations
Description: Catalysis of the reaction: GTP + H2O = GMP + H+ + diphosphate.
Identifier: GO:0036219
Synonyms: GTP diphosphohydrolase (diphosphate-forming); guanosine 5'-triphosphate pyrophosphohydrolase; GTP diphosphohydrolase activity; GTP pyrophosphatase activity
Parent terms: is a nucleoside triphosphate diphosphatase activity
Aspect: molecular function
Evidence codes: IEA electronic annotation; ISO sequence orthology; ISS sequence or structural similarity

Genes annotated directly (2):
- Enpp1 (ectonucleotide pyrophosphatase/phosphodiesterase 1): enables, ISS; IEA; ISO
- Enpp3 (ectonucleotide pyrophosphatase/phosphodiesterase 3): enables, ISS; IEA; ISO
